Organism: Homo sapiens
Source: Enrichr library Virus-Host PPI P-HIPSTer 2020
Set type: human proteins that interact, or are predicted to interact, with a virus or viral protein
Resource: http://phipster.org/

Genes (43):
- BRD4 (bromodomain containing 4)
- RBM10 (RNA binding motif protein 10)
- ATM (ATM serine/threonine kinase)
- YWHAH (tyrosine 3-monooxygenase/tryptophan 5-monooxygenase activation protein eta)
- SRSF3 (serine and arginine rich splicing factor 3)
- HNRNPA3 (heterogeneous nuclear ribonucleoprotein A3)
- PTBP1 (polypyrimidine tract binding protein 1)
- LILRB1 (leukocyte immunoglobulin like receptor B1)
- VCAM1 (vascular cell adhesion molecule 1)
- GRB2 (growth factor receptor bound protein 2)
- TRIM28 (tripartite motif containing 28)
- APP (amyloid beta precursor protein)
- CDK2 (cyclin dependent kinase 2)
- YWHAE (tyrosine 3-monooxygenase/tryptophan 5-monooxygenase activation protein epsilon)
- YWHAB (tyrosine 3-monooxygenase/tryptophan 5-monooxygenase activation protein beta)
- SRC (SRC proto-oncogene, non-receptor tyrosine kinase)
- CD8A (CD8 subunit alpha)
- GSK3B (glycogen synthase kinase 3 beta)
- RPS20 (ribosomal protein S20)
- ITGA4 (integrin subunit alpha 4)
- YWHAZ (tyrosine 3-monooxygenase/tryptophan 5-monooxygenase activation protein zeta)
- ELAVL1 (ELAV like RNA binding protein 1)
- CSNK2A1 (casein kinase 2 alpha 1)
- STAT3 (signal transducer and activator of transcription 3)
- YWHAG (tyrosine 3-monooxygenase/tryptophan 5-monooxygenase activation protein gamma)
- FN1 (fibronectin 1)
- SYVN1 (synoviolin 1)
- YWHAQ (tyrosine 3-monooxygenase/tryptophan 5-monooxygenase activation protein theta)
- SYNCRIP (synaptotagmin binding cytoplasmic RNA interacting protein)
- BAG3 (BAG cochaperone 3)
- PABPC1 (poly(A) binding protein cytoplasmic 1)
- HSP90AA1 (heat shock protein 90 alpha family class A member 1)
- PFAS (phosphoribosylformylglycinamidine synthase)
- HNRNPA0 (heterogeneous nuclear ribonucleoprotein A0)
- HNRNPR (heterogeneous nuclear ribonucleoprotein R)
- B2M (beta-2-microglobulin)
- CTNNB1 (catenin beta 1)
- BRCA1 (BRCA1 DNA repair associated)
- SFN (stratifin)
- LRRK2 (leucine rich repeat kinase 2)
- EEF1D (eukaryotic translation elongation factor 1 delta)
- STAT1 (signal transducer and activator of transcription 1)
- U2AF2 (U2 small nuclear RNA auxiliary factor 2)

Gene list: Human papillomavirus 179 E2 protein (gene: E2)
